Organism: Schizosaccharomyces pombe
Source: Gene Ontology annotations
Aspect: biological process
Evidence codes: EXP inferred from experiment; IC inferred by curator; IEA electronic annotation; IMP mutant phenotype; ISM sequence model; ISO sequence orthology; ISS sequence or structural similarity; NAS non-traceable author statement; TAS traceable author statement

Genes annotated directly (17):
- cao1 (Cu(2+) amine oxidase Cao1): involved in, TAS PMID:28572514
- cmt1 (catechol O-methyltransferase 1): involved in, EXP PMID:31053915; IEA
- cmt2 (catechol O-methyltransferase 2): involved in, EXP PMID:31053915; IEA
- duf89 (cobalt/nickel-dependent phosphatase): involved in, ISM PMID:27322068
- duf8901 (cobalt/nickel-dependent phosphatase): involved in, ISM PMID:27322068
- fmo1 (flavin dependent monooxygenase): involved in, EXP PMID:16777962
- ifs1 (Maf-like protein Ifs1): involved in, ISM
- pcd1 (coenzyme A diphosphatase): involved in, TAS PMID:10922370
- ptl2 (triacylglycerol lipase): involved in, IMP PMID:25109267
- SPOM_SPAC25B8.09 (trans-aconitate 3-methyltransferase): involved in, ISS
- SPOM_SPAC26A3.11 (mitochondrial omega-amidase): involved in, ISO
- SPOM_SPAC26F1.07 (NADPH-dependent aldo-keto reductase): involved in, TAS PMID:32729986
- SPOM_SPAC5H10.04 (NADPH dehydrogenase): involved in, IEA
- SPOM_SPAC5H10.10 (NADPH dehydrogenase): involved in, TAS PMID:16820484; IEA
- SPOM_SPBC2A9.02 (NAD-dependent epimerase/dehydratase family protein): involved in, NAS PMID:28265724
- SPOM_SPCC965.09 (omega-amidase-like protein): involved in, ISO
- zta1 (NADPH quinone oxidoreductase/ARE-binding protein): involved in, ISS

Genes annotated directly: involved in, NAS (19):
ggg1, ggt1, gcs2, ham1, SPOM_SPAC922.03, utr4, pho2, glo1, ggt2, SPOM_SPAC11D3.14C, SPOM_SPBC83.16C, gst1, cao2, SPOM_SPCC757.05C, SPOM_SPAC11D3.15, gst2, pcm2, SPOM_SPAC11E3.14, trx2

Genes annotated directly: involved in, IC (6):
- nce103 (carbonate dehydratase)
- SPOM_SPAC25B8.10 (trans-aconitate 3-methyltransferase)
- aca1 (L-azetidine-2-carboxylic acid acetyltransferase Aca1)
- SPOM_SPBP4H10.17C (carboxyl methyl esterase)
- gor2 (glyoxylate reductase)
- dld2 (D-lactate dehydrogenase)

Further genes annotated to more specific terms (52):
SPOM_SPCC24B10.20 tpx1 gst3 grx2 hsp3105 pgr1 gpx1 fmd1 hmt2 but1 trr1 fmd3 trx1 ccs1 SPOM_SPBC3H7.04 SPOM_SPAC29B12.13 SPOM_SPAC1002.07C abc2 SPOM_SPAC186.08C sdj1 sod2 SPOM_SPAC513.07 SPOM_SPCC663.09C atd3 SPOM_SPBC8E4.04
gcs1 SPOM_SPCC13B11.03C yhb1 sod1 mxr2 hsp3101 bcp1 glo2 pmp20 fmd2 SPOM_SPBC16A3.14 gst4 ctt1 hmt1 osr1 fex2 hsp3102 srx1 hsp3103 mxr1 SPOM_SPCC663.08C fex1 fmp40 pcs2 hsp3104
pxp2 gsa1

GO term: cellular detoxification
Any process carried out at the cellular level that reduces or removes the toxicity of a toxic substance. These may include transport of the toxic substance away from sensitive areas and to compartments or complexes whose purpose is sequestration of the toxic substance.
Identifier: GO:1990748
Parent terms: is a cellular process; is a detoxification; part of cellular response to toxic substance
Child terms with annotated genes: cellular detoxification of nitrogen compound (4); cellular oxidant detoxification (19); toxic metabolite repair (3); cellular detoxification of aldehyde (20); cellular detoxification of fluoride (2); cellular detoxification of metal ion (7)
